Organism: Sus scrofa
Source: Gene Ontology annotations
Aspect: cellular component
Evidence codes: IBA biological aspect of ancestor; IEA electronic annotation

Genes annotated directly (2):
- SUPT4H1: part of, IBA; IEA
- SUPT5H: part of, IBA; IEA

GO term: DSIF complex
A heterodimeric protein complex formed of Spt4 and Spt5 proteins which is expressed in eukaryotes from yeast to man. DSIF is an inhibitory elongation factor that promotes RNA polymerase II transcriptional pausing, but can also stimulate transcriptional elongation under certain conditions, and may play a role in RNA processing via its physical association with mRNA capping enzymes.
Identifier: GO:0032044
Synonyms: 5,6-Dichloro-1-beta-D-ribofuranosylbenzimidazole sensitivity inducing factor complex; DRB sensitivity inducing factor complex; Spt4-Spt5 complex; Spt5-Spt4 complex
Parent terms: is a transcription elongation factor complex
